# MP:0008067 retinal ganglion cell degeneration

Organism: Mus musculus
Source: Enrichr library MGI Mammalian Phenotype 2017
Set type: genes associated with a phenotype

Genes (11):
Aifm1, Asic3, Pdgfrb, Grn, Trim2, Lrp5, Pou4f2, Fasl, Prss56, Ntrk3, Lgr4
